# B cell activation (GO:0042113)

Organism: Danio rerio
Source: FishEnrichr library GO Biological Process GeneRIF Predicted zscore
Set type: genes predicted for the term from their co-expression with genes already linked to it

Genes (66):
abrab aicda asic1a avpr1ab casr cc2d2a ccm2 csf3a cxcl11.8 cxcr2 cxcr4b cybb cyp19a1a cyp21a2 dnaaf11 dntt draxina elovl5 enpp1 entpd1 fdx1b fgf1a fgf23 gcgrb gdnfa
gfi1ab gon4lb grna hcrt ifng1 ifng1r il1b inpp5d irf8 kcnb1 lhcgr lmo2 LOC100149700 ly86 lyn mboat4 med10 mmachc mpeg1.1 mtf1 mul2 nphs1 nr5a1a pax3b pax4
pcdh15a pth1a pth1b pth4 ptpn6 rac2 reep6 rgs2 slc4a1b slc7a7 snx5 spi1b tfpi2 tlr1 tnfb tnfrsf1a
